Relations of Homo sapiens SYAP1 in MSigDB transcription factor motif sets, through Pathway Commons

SYAP1 has its expression controlled by SP1.